# PMC6610579 F3

Organism: Homo sapiens
Source: Enrichr library PFOCR Pathways 2023
Set type: genes read from a pathway figure of a published paper
Resource: https://pfocr.wikipathways.org/

Genes (14):
ALOX12, CYP2E1, FOXO1, IGF2, LAMC2, LAMC3, PAK1, PAK6, SPP1, SRC, SULT2A1, SULT2A4, SULT2A5, SULT2A6

Study: PMC6610579
